Organism: Mus musculus
Source: miEAA, GO Annotations indirect mature

microRNAs (19):
mmu-miR-200a-3p, mmu-miR-340-5p, mmu-miR-26a-5p, mmu-miR-758-3p, mmu-miR-425-5p, mmu-miR-7b-5p, mmu-miR-15a-5p, mmu-miR-17-5p, mmu-miR-541-5p, mmu-miR-590-5p, mmu-miR-21a-5p, mmu-miR-9-5p, mmu-miR-301b-3p, mmu-miR-5104, mmu-miR-466d-3p, mmu-miR-200b-3p, mmu-miR-136-5p, mmu-miR-466a-3p, mmu-miR-181a-5p

microRNA set: central region of growth cone (GO:0090724)
